PHAX
Homo sapiens, miEAA, NPInter mature

microRNAs (43):
- hsa-miR-4465
- hsa-miR-216a-3p
- hsa-miR-148b-3p
- hsa-miR-19b-1-5p
- hsa-miR-4295
- hsa-miR-26b-3p
- hsa-miR-629-3p
- hsa-miR-299-3p
- hsa-miR-218-2-3p
- hsa-miR-374a-3p
- hsa-miR-29b-2-5p
- hsa-miR-130a-3p
- hsa-miR-33a-3p
- hsa-miR-26a-2-3p
- hsa-miR-545-3p
- hsa-miR-570-3p
- hsa-miR-361-3p
- hsa-miR-371a-3p
- hsa-miR-1267
- hsa-miR-301a-3p
- hsa-miR-508-3p
- hsa-miR-1297
- hsa-miR-19a-3p
- hsa-miR-522-3p
- hsa-miR-511-5p
- hsa-miR-152-3p
- hsa-miR-3666
- hsa-miR-377-3p
- hsa-miR-301b-3p
- hsa-miR-130b-3p
- hsa-miR-424-3p
- hsa-miR-653-5p
- hsa-miR-409-3p
- hsa-miR-224-3p
- hsa-miR-769-3p
- hsa-miR-488-3p
- hsa-miR-454-3p
- hsa-miR-106a-3p
- hsa-miR-4264
- hsa-miR-556-3p
- hsa-miR-10b-3p
- hsa-miR-548g-3p
- hsa-miR-148a-3p
